Organism: Homo sapiens
Source: Enrichr library Rummagene transcription factors
Set type: gene sets mined from supplementary tables of open-access papers
Resource: https://rummagene.com/

Genes (79):
FLOT1, WASF2, CLCN3, ZCCHC17, MILR1, MATR3, MECOM, MFSD11, TCEANC2, TRIM26, AVPR1A, SCAP, MEF2A, GPHRB, LCMT2, TCF19, GTPBP6, ISL1, MIPOL1, UIMC1, VARS1, DIO2, TNXB, CYP21A1P, LIMS1,
TTC4, GNL1, TTC1, LRRC7, ESPN, PPP2R2B, ZBP1, TFCP2L1, ZFP57, MSMB, RNF39, UBN1, TDRP, PATL2, BRD2, SLC25A26, ADM, P3H2, LSM2, CLDN2, OR51T1, TNF, SLC35E4, KLHL41, SH3GL3,
RFLNB, CTDNEP1, PSMC4, LHCGR, DDX39B, PTCHD4, PRRC2A, EIF2B5, TRARG1, FBXW11, OR2AG2, TRIM40, GPHRA, CSTL1, POFUT3, GIMAP6, ANKS1A, EHMT2, OR6C70, OR2AG1, COL15A1, FASTKD2, NEU1, POMGNT2, ACP7,
USH2A, TNXA, CYP21A2, CCDC178

Gene set: PMC7021003-NIHMS1547395-supplement-5.xlsx-Gene Signatures Fig 3 5 ED8-SOX9 TARGET GENES SOX9
Study: PMC7021003
